dipeptide transport
Homo sapiens, Gene Ontology annotations

The directed movement of a dipeptide, a combination of two amino acids by means of a peptide (-CO-NH-) link, into, out of or within a cell, or between cells, by means of some agent such as a transporter or pore.

Identifier: GO:0042938
Parent terms: is a oligopeptide transport
Child terms with annotated genes: dipeptide transmembrane transport (5)
Aspect: biological process
Evidence codes: ISS sequence or structural similarity

Genes annotated directly (1):
- SLC15A2 (solute carrier family 15 member 2): involved in, ISS (has target start location blood; has target end location kidney; has input dipeptide); ISS (has target start location cerebrospinal fluid; has target end location blood; has input dipeptide); ISS (has target start location choroid plexus; has target end location cerebrospinal fluid; has input dipeptide; has target start location cerebral cortex; has target end location cerebrospinal fluid)

Further genes annotated to more specific terms (4):
SLC15A3, SLC15A1, SLC15A4, MFSD1
